Organism: Homo sapiens
Source: Harmonizome dataset GO Biological Process Annotations 2025
Set type: biological process
Association: gene-biological process associations from curated gene annotations
Measurement: association by literature curation

Genes (18):
- SLC25A31 (solute carrier family 25 member 31)
- PPIF (peptidylprolyl isomerase F)
- BCL2L1 (BCL2 like 1)
- NAIF1 (nuclear apoptosis inducing factor 1)
- BAK1 (BCL2 antagonist/killer 1)
- SPG7 (SPG7 matrix AAA peptidase subunit, paraplegin)
- MUL1 (mitochondrial E3 ubiquitin protein ligase 1)
- THEM4 (thioesterase superfamily member 4)
- PMAIP1 (phorbol-12-myristate-13-acetate-induced protein 1)
- CAMK2A (calcium/calmodulin dependent protein kinase II alpha)
- SLC25A4 (solute carrier family 25 member 4)
- ALKBH7 (alkB homolog 7, RNA demethylase)
- BNIP3 (BCL2 interacting protein 3)
- BCL2 (BCL2 apoptosis regulator)
- BAD (BCL2 associated agonist of cell death)
- TMEM102 (transmembrane protein 102)
- SLC25A5 (solute carrier family 25 member 5)
- ARHGAP11B (Rho GTPase activating protein 11B)

Gene list: regulation of mitochondrial membrane permeability
Any process that modulates the frequency, rate or extent of the passage or uptake of molecules by the mitochondrial membrane. (Gene Ontology, GO_0046902)
Link: http://amigo.geneontology.org/amigo/term/GO:0046902
